Dynein heavy
Homo sapiens, Enrichr library Pfam InterPro Domains

Set type: genes whose proteins contain a domain or belong to a family
Resource: ftp://ftp.ebi.ac.uk/pub/databases/interpro/

Genes (12):
ASB14 DNAH11 DNAH2 DNAH3 DNAH5 DNAH6 DNAH7 DNAH8 DNAH9 DNHD1 DYNC1H1 IPR004273
